# HIST2H2BF

Organism: Homo sapiens
Source: miEAA, miRTarBase mature

microRNAs (13):
- hsa-let-7a-5p
- hsa-let-7e-5p
- hsa-miR-1180-3p
- hsa-miR-125b-5p
- hsa-miR-18a-3p
- hsa-miR-25-3p
- hsa-miR-26b-5p
- hsa-miR-296-3p
- hsa-miR-423-5p
- hsa-miR-615-3p
- hsa-miR-760
- hsa-miR-98-5p
- hsa-miR-99b-3p
